Organism: Homo sapiens
Source: Enrichr library BioPlex 2017
Set type: proteins that physically interact with the named protein or belong to its complex
Resource: http://bioplex.hms.harvard.edu/

Genes (18):
SLC18A1, HLA-B, NME2P1, OXLD1, PDHX, ACAD9, LAMP3, PDK3, CRBN, NDUFS7, PDK4, FOXD4, PDHB, APLNR, TRMT61B, PDK2, DENR, HLA-DPA1

Gene list: PDK1
